microRNA set: RP11-680G24.5
Species: Homo sapiens
Database: miEAA, NPInter mature

microRNAs (1):
hsa-miR-106a-3p
